Organism: Danio rerio
Source: FishEnrichr library GO Biological Process 2018
Set type: genes annotated to a Gene Ontology biological process

Genes (51):
- fbxl9 (F-box and leucine rich repeat protein 9)
- psmb6 (proteasome 20S subunit beta 6)
- fbxo45 (F-box protein 45)
- yod1 (YOD1 deubiquitinase)
- psmb5 (proteasome 20S subunit beta 5)
- hecw1b (HECT, C2 and WW domain containing E3 ubiquitin protein ligase 1b)
- znrf1 (zinc and ring finger 1)
- psma3 (proteasome 20S subunit alpha 3)
- psmb7 (proteasome 20S subunit beta 7)
- spop (speckle type BTB/POZ protein)
- plaa (phospholipase A2-activating protein)
- si:ch1073-228j22
- si:ch211-214j8
- psma1 (proteasome 20S subunit alpha 1)
- itcha (itchy E3 ubiquitin protein ligase a)
- ubxn2a (UBX domain protein 2A)
- zgc:136908 (zgc:136908)
- smurf2 (SMAD specific E3 ubiquitin protein ligase 2)
- hecw2a (HECT, C2 and WW domain containing E3 ubiquitin protein ligase 2a)
- ube2g1a (ubiquitin-conjugating enzyme E2G 1a (UBC7 homolog, yeast))
- selenos (selenoprotein S)
- psmb3 (proteasome 20S subunit beta 3)
- ccnf (cyclin F)
- fbxw5 (F-box and WD repeat domain containing 5)
- armc8 (armadillo repeat containing 8)
- smurf1 (SMAD specific E3 ubiquitin protein ligase 1)
- trim3b (tripartite motif containing 3b)
- psmb1 (proteasome 20S subunit beta 1)
- itchb (itchy E3 ubiquitin protein ligase b)
- psma4 (proteasome 20S subunit alpha 4)
- rbx1 (ring-box 1, E3 ubiquitin protein ligase)
- psmb4 (proteasome 20S subunit beta 4)
- ube2wb (ubiquitin conjugating enzyme E2 Wb)
- rad23b (RAD23 homolog B, nucleotide excision repair protein)
- ube2g2 (ubiquitin-conjugating enzyme E2G 2 (UBC7 homolog, yeast))
- trim3a (tripartite motif containing 3a)
- psmb2 (proteasome 20S subunit beta 2)
- psma8 (proteasome 20S subunit alpha 8)
- skp2 (S-phase kinase-associated protein 2, E3 ubiquitin protein ligase)
- psma2a (proteasome 20S subunit alpha 2a)
- cdc34a (cell division cycle 34, ubiquitin conjugating enzyme a)
- psma5 (proteasome 20S subunit alpha 5)
- kctd17 (potassium channel tetramerization domain containing 17)
- aup1 (AUP1 lipid droplet regulating VLDL assembly factor)
- crbn (cereblon)
- cdc34b (cell division cycle 34, ubiquitin conjugating enzyme b)
- arel1 (apoptosis resistant E3 ubiquitin protein ligase 1)
- fbxw4 (F-box and WD repeat domain containing 4)
- psmd12 (proteasome 26S subunit, non-ATPase 12)
- ube2g1b (ubiquitin-conjugating enzyme E2G 1b (UBC7 homolog, yeast))
- psmd14 (proteasome 26S subunit, non-ATPase 14)

Gene set: proteasome-mediated ubiquitin-dependent protein catabolic process (GO:0043161)
